# Bilateral Hearing Loss

Organism: Homo sapiens
Source: Rat Genome Database disease ontology annotations
Evidence codes: IAGP association of genotype and phenotype; ISO sequence orthology

Partial hearing loss in both ears.

Genes annotated directly (6):
- SLC26A4 (solute carrier family 26 member 4): IAGP PMID:19645628
- OTOG (otogelin): IAGP from ClinVar PMID:24033266
- OTOGL (otogelin like): IAGP from ClinVar PMID:17576681; IAGP from ClinVar PMID:23122586
- NEFH (neurofilament heavy chain): disease progression, ISO PMID:27457532
- POU3F4 (POU class 3 homeobox 4): IAGP from ClinVar PMID:19671658
- MYO3A (myosin IIIA): IAGP PMID:12032315

Further genes annotated to more specific terms (2):
MAP3K7 SALL4

Identifier: DOID:9006380
Parent terms: is a Hearing Loss
Child terms with annotated genes: IVIC syndrome (1); Forney Robinson Pascoe Syndrome (1)
